MP:0000424 retarded hair growth
Mus musculus, Enrichr library MGI Mammalian Phenotype 2017

Set type: genes associated with a phenotype

Genes (9):
Acd, Bmal1, Ikbkg, Inhba, Lipi, Lpin1, Oat, Pkp3, Sox18
